Organism: Homo sapiens
Source: GTRD 20.06 (part 2 of 2)
Method: at least one ChIP-seq meta-cluster of the factor in the promoter, -1000 to +100 bp from the transcription start site

Bound genes, continued:
FOXN2, FOXN3, FOXP1, FOXP2, FP325332.1, FPR2, FRA10AC1, FRG1, FRG1-DT, FRG1HP, FRMD3, FRMD4A, FRMD4B, FRMD6, FRMD7, FRS2, FRYL, FSHB, FTO, FUBP1, FUT1, FUT2, FXR1, FYB1, FYN,
FYTTD1, FZD3, FZD6, G3BP1P1, GABBR2, GABRA1, GABRA5, GABRB3, GADD45A, GALNT1, GALNT13, GALNT14, GALNT5, GALNT7, GAPDHP56, GAPT, GARNL3, GAS5, GASK1B-AS1, GATB, GATM, GBA1, GBE1, GBP1, GBP2,
GBP7, GCA, GCATP1, GCC2, GCFC2, GCH1, GCLC, GDAP1, GDI2, GDPD1, GEMIN8, GEN1, GET1, GGCTP1, GGNBP2, GIGYF2, GIMAP2, GIMD1, GIRGL, GLA, GLS, GMDS, GMPR, GNAL, GNAO1-DT,
GNG5, GNPDA2, GNPTAB, GNS, GOLGA8J, GOLGB1, GORASP2, GPATCH2, GPATCH2L, GPATCH4, GPATCH8, GPBP1, GPBP1L1, GPC6, GPCPD1, GPHN, GPHRA, GPM6A, GPM6A-AS1, GPR150, GPR158, GPR176, GPRC5C, GPRC5D-AS1, GPSM3,
GPX3, GRAMD2B, GRHL2, GRIA3, GRID2, GRIK2, GRM8, GRPEL2, GSAP, GSN, GSPT1, GSTA6P, GSTO1, GTF2F1, GTF2H1, GTF3C3, GULP1, GYS2, GZF1, H2BP5, H3-3A, H3C10, H3C12, H3P7, H4C11,
H6PD, HABP2, HACE1, HAL, HAUS4, HAUS6P1, HAVCR2, HBB, HBP1, HBS1L, HCN3, HCRTR1, HDAC2, HDAC6, HDAC9, HDC, HDLBP, HEATR1, HECTD1, HECTD2, HECTD4, HEPH, HERC1, HERC4, HERPUD2,
HESX1, HGF, HIF1A, HIPK1, HLA-E, HMBOX1, HMCN1, HMGB1P39, HMGB1P46, HMGB3P30, HMGN1, HMGN2P26, HMGN3-AS1, HNRNPA1P64, HNRNPA3P11, HNRNPA3P8, HNRNPAB, HNRNPC, HNRNPCP10, HNRNPDP2, HNRNPH1, HNRNPLL, HNRNPR, HNRNPU, HOMER2,
HOOK1, HOPX, HORMAD2, HOXA13, HOXB3, HOXC4, HOXD10, HPGD, HPN, HPRT1P3, HSD17B11, HSD17B2, HSD17B4, HSP90AA6P, HSP90B1, HSPA5, HSPA5-DT, HTR3C, HTR3D, HUNK, HUS1, HYAL4, HYDINP1, IARS1, IARS2P1,
IDO2, IDS, IFI16, IFI27L2, IFITM3, IFT122, IFT140, IFT52, IFT70A, IFT80, IFT81, IGDCC3, IGF2BP2, IGHV3-43, IGHV3-74, IGKV4-1, IGLV10-54, IGSF1, IGSF10, IGSF11, IGSF23, IKZF1, IKZF2, IKZF4, IL19,
IL1A, IL20RB, IL33R, IL7, IMMP1L, IMMT, ING3, INO80, INO80C, INTS12, INTS13, INTS6, INTS7, INTS8, INTU, IPCEF1, IPO11, IPO8, IQCJ, IQCJ-SCHIP1, IQGAP2, IRAG1, IRAG2, IRAK1BP1, IREB2,
IRF6, IRX4, ISL1, IST1, ITGA1, ITGA3, ITGA6, ITPR2, ITPRID2, ITSN1, ITSN2, IVNS1ABP, JAK1, JAKMIP1-DT, JAM2, JMJD4P1, JMY, KANK2, KANSL1L, KAT14, KAT2B, KAT6A, KATNA1, KATNAL1, KATNAL2,
KATNBL1, KATNBL1P1, KBTBD11-AS1, KBTBD12, KCND2, KCNIP4, KCNJ1, KCNJ15, KCNJ3, KCNMB2, KCNQ5, KCNT2, KCTD3, KDF1, KDM1A, KDM4C, KDM5B, KDM5D, KDM6A, KEL, KHDRBS3, KIAA0232, KIAA0319L, KIAA0753, KIAA1191P1,
KIAA1191P2, KIAA1328, KIAA2013P1, KIDINS220, KIF13B, KIF1B, KIF20B, KIF21A, KIF3A, KIF4B, KIF6, KIF9, KIFC3, KILH, KIR2DL1, KIR2DP1, KIR2DS4, KIR3DL1, KIR3DP1, KIRREL1, KITLG, KLF7, KLHDC2, KLHL2, KLHL24,
KLHL2P1, KLHL31, KLHL7, KLRC1, KLRC4, KMT2A, KMT2C, KMT2E, KMT5AP3, KNL1, KNOP1P2, KNSTRN, KPNA1, KPNA3, KPNB1, KRABD5, KRR1, KRT18P12, KRT18P17, KRT18P2, KRT18P22, KRT18P37, KRT18P49, KRT18P52, KRT18P56,
KRT18P9, KRT19P6, KRT2, KRT223P, KRT39, KRT8P11, KRT8P32, KRT8P33, KRTAP1-1, KRTAP22-2, KTI12, KTN1, KYAT3, LAIR2, LAMA3, LAMC2, LANCL2, LAP3, LARGE1, LARP4, LARP7, LCA5L, LCE2C, LCE4A, LCT,
LDLRAD4-AS1, LECT2, LEFTY3P, LEKR1, LEMD1-AS1, LEMD3, LERFS, LGALS8, LGALS8-AS1, LIFR, LIFR-AS1, LIMA1, LIME1, LIMK2P1, LIN9, LINC-PINT, LINC00113, LINC00114, LINC00301, LINC00310, LINC00317, LINC00379, LINC00457, LINC00459, LINC00467,
LINC00486, LINC00520, LINC00558, LINC00560, LINC00572, LINC00592, LINC00607, LINC00613, LINC00632, LINC00661, LINC00687, LINC00691, LINC00706, LINC00929, LINC00939, LINC00943, LINC00951, LINC00971, LINC00972, LINC01047, LINC01095, LINC01102, LINC01117, LINC01121, LINC01204,
LINC01239, LINC01251, LINC01256, LINC01333, LINC01347, LINC01352, LINC01363, LINC01370, LINC01410, LINC01455, LINC01482, LINC01498, LINC01516, LINC01627, LINC01653, LINC01687, LINC01689, LINC01743, LINC01751, LINC01775, LINC01822, LINC01830, LINC01888, LINC01891, LINC01905,
LINC01935, LINC01941, LINC02009, LINC02018, LINC02056, LINC02098, LINC02104, LINC02112, LINC02168, LINC02201, LINC02240, LINC02241, LINC02253, LINC02263, LINC02265, LINC02272, LINC02286, LINC02345, LINC02388, LINC02421, LINC02432, LINC02436, LINC02454, LINC02471, LINC02523,
LINC02527, LINC02550, LINC02577, LINC02611, LINC02613, LINC02615, LINC02624, LINC02670, LINC02673, LINC02762, LINC02777, LINC02784, LINC02815, LINC02869, LINC02889, LINC02949, LINC03122, LINC03133, LINC03236, LINS1, LIPN, LMBR1, LMBRD2, LMNA, LMNTD1,
LMO3, LOC100128906, LOC100128939, LOC100129078, LOC100129144, LOC100129367, LOC100129947, LOC100130177, LOC100130331, LOC100133102, LOC100286962, LOC100288637, LOC100419639, LOC100419739, LOC100419741, LOC100419912, LOC100420320, LOC100420347, LOC100420576, LOC100420765, LOC100420864, LOC100420990, LOC100421142, LOC100421201, LOC100421343,
LOC100421347, LOC100421603, LOC100422022, LOC100422287, LOC100422614, LOC100507053, LOC101927020, LOC101927143, LOC101927269, LOC101927513, LOC101927609, LOC101927687, LOC101927690, LOC101927822, LOC101928008, LOC101928009, LOC101928230, LOC101928893, LOC101928952, LOC101929305, LOC101929408, LOC101929413, LOC102467226, LOC102546299, LOC102723413,
LOC102723536, LOC102723670, LOC102724019, LOC102724684, LOC105369147, LOC105369187, LOC105370489, LOC105371597, LOC105371762, LOC105372146, LOC105372173, LOC105372424, LOC105372747, LOC105373277, LOC105374524, LOC105374943, LOC105374971, LOC105375483, LOC105375523, LOC105375747, LOC105376174, LOC105376944, LOC105377198, LOC105377480, LOC105378066,
LOC105378073, LOC105379109, LOC105379311, LOC105379342, LOC107985792, LOC107986163, LOC107986277, LOC112267969, LOC112268032, LOC112268136, LOC124900193, LOC124900212, LOC124900228, LOC124900235, LOC124900237, LOC124900270, LOC124900291, LOC124900309, LOC124900330, LOC124900361, LOC124900364, LOC124900367, LOC124900371, LOC124900423, LOC124900505,
LOC124900534, LOC124900535, LOC124900916, LOC124901075, LOC124901165, LOC124901526, LOC124901635, LOC124901859, LOC124902847, LOC124902940, LOC124903099, LOC124903418, LOC124903420, LOC124903422, LOC124903667, LOC124904381, LOC124904890, LOC124905166, LOC124905292, LOC124906142, LOC124906381, LOC124909401, LOC388248, LOC390846, LOC402279,
LOC440180, LOC441179, LOC642474, LOC644456, LOC651644, LOC728587, LONRF1, LONRF2, LOXHD1, LOXL2, LPAL2, LPCAT2, LPCAT2BP, LPIN1, LPO, LPP, LRAT, LRCH3, LRIG3, LRP4, LRP8, LRPPRC, LRRC18, LRRC27, LRRC37A16P,
LRRC52-AS1, LRRC57, LRRC69, LRRC7, LRRC70, LRRC77P, LRRC9, LRRD1, LRRFIP2P1, LRRIQ1, LRRIQ3, LRRK2, LRSAM1, LRTM3, LSM5, LTA4H, LTBP1, LUC7L2, LUM, LURAP1L, LYG2, LYPLAL1, LYRM1, LYRM9, LYSMD3,
LYST, LYZL1, LZTFL1, M1AP, M6PR, MACO1, MAD1L1, MADD, MAEL, MAGEA4, MAGEA4-AS1, MAML1, MAN2A1, MAP2, MAP2K5, MAP3K20-AS1, MAP3K21, MAP3K4, MAP3K6, MAP4K4, MAP6D1, MAPK10, MAPK15, MAPK1IP1L, MAPK8,
MAPKAP1, MAPRE2, MARCHF1, MARCHF3, MARCHF6, MARCHF7, MARK2P12, MARK2P5, MARK3, MASTL, MBD1, MBIP, MBP, MBTPS1, MCCC2, MCF2L2, MCM3AP, MCPH1, MCTS1, MDGA2, MDM4, ME2, MECOM, MED14, MED24,
MED4-AS1, MEF2C, MEF2C-AS1, MEIOB, MESD, MEST, MET, METAP1D, Metazoa_SRP, METTL14, METTL17, METTL3, METTL5P3, METTL5P4, METTL9, MFF, MFF-DT, MFSD1, MFSD6, MFSD8, MGAT4EP, MGP, MIA2, MIA3, MICU3,
MIDEAS, MIDN, MINAR1, MINPP1, MIPOL1, MIR105-2, MIR1246, MIR1264, MIR1279, MIR1294, MIR1915HG, MIR2054, MIR2113HG, MIR23C, MIR2909, MIR301A, MIR30C2, MIR30D, MIR3123, MIR3190, MIR3650, MIR3688-2, MIR3692, MIR3936, MIR3974,
MIR4319, MIR4328, MIR4437, MIR4465, MIR4466, MIR4477A, MIR4506, MIR4521, MIR4524B, MIR4660, MIR4693, MIR4705, MIR4740, MIR4759, MIR4771-1, MIR4771-2, MIR4782, MIR4795, MIR5009, MIR548A1, MIR548AG1, MIR548AG2, MIR548AH, MIR548AI, MIR548AJ1,
MIR548BA, MIR548F1, MIR548F2, MIR548H1, MIR548H4, MIR548M, MIR548S, MIR550B1, MIR552, MIR5690, MIR5692C1, MIR570, MIR591, MIR6074, MIR626, MIR633, MIR634, MIR6740, MIR6839, MIR6857, MIR7160, MIR8052, MIR99AHG, MITD1, MIX23,
MKNK1, MLC1, MLH3, MLLT10P2, MMP20, MMP24OS, MMP26, MMP3, MMRN1, MMS22L, MNDA, MON1B, MORF4L1P4, MORF4L2, MOSMO, MOXD1, MPC1, MPHOSPH9, MPPE1, MPZL1, MRGPRX9P, MRLN, MROH2A, MROH8, MRPL1,
MRPL3, MRPL35P1, MRPL42, MRPL42P3, MRPL48, MRPL57P1, MRPL58, MRPS11, MRPS22, MRPS24, MRPS30, MRPS5P4, MRPS9, MS4A1, MS4A6A, MSH5, MSI2, MSL2, MSR1, MT-ATP6, MT-CO3, MT-CYB, MT-ND1, MT-ND2, MT-ND3,
MT-ND4, MT-ND4L, MT-ND6, MT-RNR1, MT-RNR2, MT-TE, MT-TF, MT-TG, MT-TI, MT-TL1, MT-TM, MT-TP, MT-TR, MT-TT, MT-TV, MTATP6P15, MTATP6P16, MTATP6P19, MTATP6P20, MTATP6P21, MTATP6P26, MTATP6P30, MTCH2P3, MTCO1P44, MTCO2P15,
MTCO2P16, MTCO2P19, MTCO2P23, MTCO2P24, MTCO2P34, MTCO2P6, MTCO3P11, MTCO3P12, MTCO3P15, MTCO3P17, MTCO3P24, MTCO3P30, MTCO3P31, MTCO3P40, MTCO3P41, MTCO3P43, MTCO3P8, MTCYBP10, MTCYBP11, MTCYBP12, MTCYBP15, MTCYBP16, MTCYBP17, MTCYBP19, MTCYBP20,
MTCYBP23, MTCYBP24, MTCYBP27, MTCYBP28, MTCYBP29, MTCYBP3, MTCYBP31, MTCYBP32, MTCYBP33, MTCYBP35, MTCYBP37, MTCYBP40, MTCYBP41, MTCYBP43, MTCYBP5, MTCYBP7, MTCYBP8, MTCYBP9, MTDHP1, MTERF2, MTFR2, MTHFD1, MTHFD1LP1, MTHFD2L, MTHFD2P2,
MTMR1, MTMR10, MTMR2, MTMR7, MTND1P18, MTND1P22, MTND1P25, MTND1P27, MTND1P28, MTND1P3, MTND1P35, MTND1P36, MTND1P5, MTND1P7, MTND2P2, MTND2P31, MTND2P9, MTND3P13, MTND3P16, MTND3P17, MTND3P19, MTND3P2, MTND3P21, MTND3P23, MTND3P24,
MTND3P6, MTND4LP10, MTND4LP11, MTND4LP13, MTND4LP16, MTND4LP2, MTND4LP20, MTND4LP21, MTND4LP22, MTND4LP24, MTND4LP3, MTND4LP31, MTND4LP5, MTND4LP7, MTND4LP9, MTND4P10, MTND4P13, MTND4P15, MTND4P16, MTND4P2, MTND4P23, MTND4P29, MTND4P35, MTND4P5, MTND4P8,
MTND4P9, MTND5P11, MTND5P17, MTND5P19, MTND5P23, MTND5P25, MTND5P29, MTND5P3, MTND5P31, MTND5P32, MTND5P6, MTND5P7, MTND6P10, MTND6P11, MTND6P12, MTND6P13, MTND6P14, MTND6P15, MTND6P16, MTND6P17, MTND6P18, MTND6P19, MTND6P2, MTND6P20, MTND6P25,
MTND6P29, MTND6P3, MTND6P33, MTND6P7, MTND6P8, MTND6P9, MTNR1B, MTO1, MTOR, MTREX, MTRF1L, MTUS1, MUC20, MUPP, MUSK, MX2, MYC, MYCBP2, MYCBP2-AS1, MYCBPAP, MYH3, MYL12A, MYO10, MYO16, MYO1D,
MYO1H, MYO3B-AS1, MYO9A, MYOC, MYOCD-AS1, MYRFL, MYRIP, MYT1L, NAA50, NAALADL2-AS3, NACA, NAE1, NAF1, NAIF1, NALCN-AS1, NAPG, NARS2, NASP, NBEA, NBEAP2, NBN, NBPF1, NBPF19, NCALD, NCAM1,
NCAM2, NCAPD3, NCF2, NCKAP1L, NCOA5, NCOR1, NCOR1P3, NDP, NDRG1, NDST3, NDUFA8P1, NDUFAF5, NDUFB2, NDUFS5P1, NDUFS5P6, NEB, NEBL, NECAP2, NECTIN2P1, NEDD4, NEGR1-IT1, NEIL1, NEK7, NELL2, NEMF,
NEO1, NF1, NF1P8, NF2, NFAT5, NFATC2IP-AS1, NFE2L2, NFIA, NFU1, NGEF, NGLY1, NIFKP3, NIPA1, NIPAL1, NIPBL, NIPSNAP3A, NISCH, NKAP, NKAPD1, NKD2, NKTR, NLN, NME4, NMS, NMT2,
NOL11, NOLC1P1, NOP56P2, NOX4, NPAS3, NPAT, NPEPPS, NPHP1, NPL, NPM1, NPTN, NPVF, NPY1R, NR2C1, NR3C1, NRAD1, NRCAM, NRDC, NREP-AS1, NRG4, NRIP3, NRIP3-DT, NRP1, NRXN1, NRXN3,
NSD2, NT5C3A, NT5DC1P2, NUBPL, NUDT16-DT, NUGGC, NUP107, NUP155, NUP205, NUP98, NUTF2P5, NXPE2P1, NXPH4, OAS3, OCLM, ODAD2, ODF2L, ODR4, OGA, OGN, OGT, OLA1, OLAH, OLFM3, OLR1,
OPA1, OPN3, OPTN, OR10R3P, OR10T2, OR12D3, OR13H1, OR1Q1, OR2AH1P, OR2AT4, OR2G1P, OR2H4P, OR2J3, OR2J4P, OR2K2, OR2R1P, OR2T1, OR2T3, OR2T34, OR2T8, OR2W3, OR4C10P, OR4C12, OR4C13, OR4C15,
OR4C46, OR4C50P, OR4C7P, OR4C9P, OR4G3P, OR4G4P, OR4G6P, OR51A3P, OR51A9P, OR51E1, OR51E2, OR52E1, OR52E3P, OR52E4, OR52J2P, OR52J3, OR52M2P, OR52N3P, OR52Z1, OR56B2, OR5A1, OR5AN2P, OR5AR1, OR5B15P, OR5D18,
OR5F1, OR5H6, OR5I1, OR5M10, OR5M11, OR5M3, OR5M4P, OR6C3, OR6N2, OR7D4, OR7E100P, OR7E102P, OR7E108P, OR7E110P, OR7E117P, OR7E122P, OR7E130P, OR7E155P, OR7E2P, OR7E4P, OR7E8P, OR7E90P, OR7E97P, OR7K1P, OR8G1,
OR8G5, OR8H1, OR8H3, OR8I1P, OR8I2, OR8J3, OR8T1P, OR8U1, OR8V1P, OR9Q2, ORC3, ORC5, OSBP2, OSBPL10, OSGEPL1, OSGEPL1-AS1, OSR1, OSTC, OTP, OTUD7B, OTX2, OTX2P2, OXCT1, OXR1, OXSM,
P2RY1, P3H2, PABIR2, PABPC1, PACRG, PADI1, PAFAH1B1, PAFAH1B2, PAFAH1B2P2, PAK3, PALLD, PALMD, PALS2, PAM, PAN3, PAPOLA, PAPOLG, PAPSS1, PARLP1, PARP12, PARP4, PARP9, PATL1-DT, PAXBP1, PBX1,
PCBP1-AS1, PCBP2, PCCA, PCDH15, PCDHA5, PCDHB14, PCDHGB7, PCGF1, PCLO, PCMTD2, PCNX1, PCNX2, PCNX4, PCOLCE2, PDC, PDCD4, PDCD6IP, PDE11A, PDE1C, PDE4D, PDE5A, PDE6C, PDE6H, PDE7A, PDE7B-AS1,
PDE8A, PDE8B, PDGFB, PDGFC, PDGFRB, PDK4, PDLIM5, PDS5B, PDYN-AS1, PDZD2, PDZRN3, PECAM1, PEPD, PET117, PEX11B, PEX13, PEX5, PFDN1, PFDN4, PFKFB3-AS1, PGAP1, PGLS-DT, PGM3, PHB1, PHC2,
PHF20L1, PHF24, PHF5A, PHKB, PHLPP1, PI16, PI4KB, PIAS2, PIBF1, PICALM, PIGBOS1, PIGL, PIGN, PIGU, PIGUP1, PIH1D2, PIK3C2A, PIK3C3, PIK3CDP1, PIK3R1, PIK3R4, PITPNM1, PITX2, PIWIL4, PKIB,
PKM, PLAA, PLAC8L1, PLCB4, PLCL1, PLCXD1, PLCZ1, PLD1, PLEKHA5, PLEKHA7, PLEKHB2, PLEKHG1, PLEKHO1, PLET1, PLN, PLPBP, PLPPR1, PLS1, PLS3, PLXNC1, PM20D2, PMCH, PMCHL2, PMS2CL, PNMA6F,
PNPLA8, PNPT1, POC5, POGZ, POLA1, POLB, POLD3, POLDIP3, POLE2, POLI, POLK, POLR2D, POLR3B, POLR3E, POLR3F, POMT2, POP4, POT1, PPARGC1B, PPATP2, PPFIA2, PPFIBP2, PPHLN1, PPIAP65, PPIG,
PPM1A, PPM1L, PPP1R11, PPP1R12A, PPP1R12B, PPP1R13L, PPP1R3C, PPP1R42, PPP2CB, PPP2R2A, PPP2R3A, PPP3CB, PPP4R1, PPP4R3A, PPP4R3B, PPP5C, PRAMEF31P, PRC1, PREPL, PREX2, PRH1, PRIM2, PRIMPOL, PRKAR1A, PRKCH,
PRKCI, PRLR, PRMT3, PRMT5, PRMT7, PROX1-AS1, PRP4K, PRPF38B, PRPF39, PRPF39-DT, PRPF40A, PRR18, PRR27, PRRC1, PRRC2C, PRRX1, PRSS30P, PRTG, PRX, PSD3, PSMA1, PSMC1P10, PSMC5, PSMD10, PSMD13,
PSMD5, PSMD6, PSME4, PSMG4, PTEN, PTGER4, PTGFR, PTK2, PTK7, PTMS, PTP4A1P3, PTP4A1P5, PTPN12, PTPN14, PTPN4, PTPRO, PTPRR, PURPL, PUS3, PVT1, PWAR6, PYROXD1, PYURF, QKI, QNG1,
R3HCC1, R3HDM1, RAB11A, RAB21, RAB27A, RAB28, RAB30, RAB39B, RAB3IP, RABGAP1L, RABGGTB, RABL6, RAD21, RAD21L1, RAD51, RAD51AP1, RAG1, RALA, RALGAPA1, RALGPS2, RALY, RANBP17, RANBP9, RAPGEF3, RAPGEF4,
RARRES1, RARS1, RASA2, RBFOX2, RBM25, RBM39, RBM5, RBMS1, RBMXL2, RBPJ, RCAN1, RCOR3, RDH11, RDX, REELD1, RELCH, RERE, RFC1, RFC3, RFC4, RFTN2, RFX3, RFX7, RGS12, RGS14,
RGS5, RGS6, RGS7BP, RHBDD1, RHEX, RHOF, RHOH, RHOT1, RIC1, RICTOR, RIDAP2, RIF1, RIMS2, RIN3, RIOK2, RMDN1, RMDN2, RMP64, RN7SKP1, RN7SKP100, RN7SKP13, RN7SKP132, RN7SKP14, RN7SKP156, RN7SKP188,
RN7SKP194, RN7SKP197, RN7SKP207, RN7SKP248, RN7SKP281, RN7SKP293, RN7SKP298, RN7SKP30, RN7SKP48, RN7SKP53, RN7SKP60, RN7SKP73, RN7SL124P, RN7SL14P, RN7SL16P, RN7SL205P, RN7SL228P, RN7SL251P, RN7SL255P, RN7SL271P, RN7SL307P, RN7SL332P, RN7SL341P, RN7SL375P, RN7SL38P,
RN7SL390P, RN7SL398P, RN7SL432P, RN7SL445P, RN7SL480P, RN7SL496P, RN7SL509P, RN7SL520P, RN7SL52P, RN7SL577P, RN7SL634P, RN7SL638P, RN7SL659P, RN7SL660P, RN7SL68P, RN7SL727P, RN7SL738P, RN7SL73P, RN7SL776P, RN7SL807P, RN7SL810P, RN7SL846P, RN7SL865P, RN7SL91P, RNA5SP111,
RNA5SP123, RNA5SP125, RNA5SP133, RNA5SP201, RNA5SP219, RNA5SP229, RNA5SP234, RNA5SP27, RNA5SP278, RNA5SP283, RNA5SP304, RNA5SP321, RNA5SP363, RNA5SP368, RNA5SP374, RNA5SP380, RNA5SP383, RNA5SP396, RNA5SP401, RNA5SP402, RNA5SP455, RNA5SP527, RNA5SP62, RNF10, RNF111,
RNF128, RNF13, RNF133, RNF139, RNF139-DT, RNF14, RNF141, RNF145, RNF150, RNF185, RNF187, RNF20, RNF41, RNF43, RNFT1, RNFT1-DT, RNPC3, RNPS1, RNU1-17P, RNU1-34P, RNU1-43P, RNU1-44P, RNU12, RNU2-17P, RNU2-39P,
RNU2-40P, RNU2-47P, RNU2-56P, RNU2-70P, RNU4-17P, RNU4-42P, RNU4-43P, RNU4-45P, RNU4-73P, RNU4-89P, RNU4ATAC15P, RNU4ATAC2P, RNU4ATAC8P, RNU5E-1, RNU5F-7P, RNU6-1, RNU6-1000P, RNU6-1006P, RNU6-1017P, RNU6-1019P, RNU6-1037P, RNU6-1046P, RNU6-105P, RNU6-1074P, RNU6-1093P,
RNU6-1102P, RNU6-1144P, RNU6-1163P, RNU6-116P, RNU6-1184P, RNU6-119P, RNU6-120P, RNU6-122P, RNU6-1232P, RNU6-1240P, RNU6-1242P, RNU6-1289P, RNU6-1303P, RNU6-1325P, RNU6-14P, RNU6-157P, RNU6-198P, RNU6-19P, RNU6-209P, RNU6-221P, RNU6-226P, RNU6-263P, RNU6-284P, RNU6-295P, RNU6-315P,
RNU6-329P, RNU6-337P, RNU6-361P, RNU6-37P, RNU6-387P, RNU6-3P, RNU6-402P, RNU6-41P, RNU6-426P, RNU6-439P, RNU6-442P, RNU6-469P, RNU6-474P, RNU6-495P, RNU6-532P, RNU6-57P, RNU6-590P, RNU6-613P, RNU6-621P, RNU6-643P, RNU6-669P, RNU6-680P, RNU6-68P, RNU6-715P, RNU6-748P,
RNU6-768P, RNU6-815P, RNU6-81P, RNU6-836P, RNU6-838P, RNU6-862P, RNU6-875P, RNU6-896P, RNU6-916P, RNU6-931P, RNU6-953P, RNU6-965P, RNU6-986P, RNU6-995P, RNU6-99P, RNU6ATAC13P, RNU6ATAC15P, RNU6ATAC19P, RNU6ATAC41P, RNU6ATAC6P, RNU7-107P, RNU7-119P, RNU7-120P, RNU7-141P, RNU7-156P,
RNU7-183P, RNU7-24P, RNU7-3P, RNU7-46P, RNU7-65P, RNU7-88P, RNY3P2, RNY4, RNY4P17, RNY4P19, RNY4P20, RNY4P23, ROBO1, ROBO2, ROCK1P1, RORA, RPGR, RPL10AP11, RPL10AP3, RPL10P11, RPL13AP17, RPL13AP25, RPL13AP6, RPL14P4, RPL17P12,
RPL17P18, RPL17P29, RPL18AP10, RPL18AP6, RPL18P8, RPL21, RPL21P1, RPL21P102, RPL21P114, RPL21P116, RPL21P16, RPL21P27, RPL21P4, RPL21P5, RPL21P52, RPL21P57, RPL21P58, RPL21P59, RPL21P64, RPL21P74, RPL23AP6, RPL26P20, RPL26P28, RPL26P3, RPL27P1,
RPL27P2, RPL30P1, RPL31P24, RPL32, RPL32P3, RPL34, RPL36, RPL36AP48, RPL37AP2, RPL3P11, RPL6P14, RPL6P18, RPL7AP32, RPL7AP35, RPL7AP79, RPL7AP82, RPL7L1P12, RPL7L1P21, RPL7L1P22, RPL7P44, RPLP1, RPN2, RPS10P21, RPS12, RPS12P6,
RPS15AP13, RPS15AP28, RPS15AP36, RPS15AP5, RPS15AP7, RPS15P7, RPS17P1, RPS17P13, RPS19, RPS2, RPS24P12, RPS24P5, RPS27AP14, RPS27AP6, RPS27L, RPS27P22, RPS29P22, RPS29P4, RPS2P19, RPS2P33, RPS2P39, RPS3AP21, RPS3AP23, RPS3AP24, RPS3AP42,
RPS4XP8, RPS6KC1, RPS7P4, RPSAP61, RRAGB, RRAS2, RRH, RRM1, RRM2P2, RSBN1, RSF1, RSPH4A, RSPO2, RTL8A, RTN4, RUFY3, RUNX1T1, RWDD1, RYR3, SACK1G, SAMM50, SARAF, SART3, SAV1, SAXO6,
SBF2, SBNO1, SCAMP1, SCAND3, SCAPER, SCARNA1, SCARNA7, SCLT1, SCMH1, SCN1A, SCN2A, SCN3A, SCN4B, SCN7A, SCN9A, SCO1, SCP2, SCPEP1, SCYL2, SCYL2P1, SDCCAG8, SDHAP2, SDHAP3, SDHAP4, SDHB,
SDHBP1, SDR16C5, SEC14L1, SEC23B, SEC24D, SEC31A, SEC61A1, SEC63, SECISBP2L, SEL1L3, SELENBP1, SELENOP, SELPLG, SEMA4B, SEMA5A, SEMA6A, SEMA6B, SENP7, SEPTIN1, SEPTIN2, SEPTIN7, SEPTIN7P11, SEPTIN7P13, SEPTIN7P2, SEPTIN7P4,
SERPINB1, SERPINB10, SERPINB5, SERPINE3, SERPINI2, SESN1, SESTD1, SETDB2, SETX, SF3A3P1, SF3B1, SF3B3, SFI1, SFRP4, SFTA1P, SGMS2, SGTB, SH3KBP1, SH3YL1, SHLD2, SHPRH, SIK3, SINHCAFP3, SIPA1L1, SIPA1L1-AS1,
SIPA1L2, SIRPG-AS1, SKA2, SKAP2, SKIC3, SLAIN1, SLC10A6, SLC15A2, SLC17A3, SLC1A3, SLC22A9, SLC25A13, SLC25A16, SLC25A26, SLC25A27, SLC25A3, SLC25A3P1, SLC25A40, SLC27A2, SLC27A3, SLC2A11, SLC2A13P1, SLC2A3, SLC30A6, SLC30A7,
SLC30A9, SLC35B2, SLC36A1, SLC36A2, SLC37A3, SLC38A11, SLC38A2, SLC3A1, SLC44A1, SLC44A3-AS1, SLC45A2, SLC4A10, SLC4A1AP, SLC4A1APP2, SLC4A5, SLC4A7, SLC5A4P1, SLC6A14, SLC6A15, SLC6A5, SLC6A6, SLC7A11-AS1, SLC7A8, SLC9C2, SLCO1B3,
SLF1, SLFN11, SLFN12L, SLFN13, SLIT2, SLMAP, SLU7, SMAD1, SMAD4, SMAD5-AS1, SMAD6, SMARCA2, SMARCAD1, SMARCC1, SMC2, SMCHD1, SMG1, SMG1P3, SMG1P7, SMG7, SMIM17, SMIM30, SNAP23, SNAP91, SNCAIP,
SNCAIP-AS3, SNHG28, SNHG33, SNORA63E, SNORA78, SNORD113-9, SNORD114-11, SNORD114-12, SNORD114-17, SNORD114-20, SNORD114-21, SNORD114-22, SNORD114-24, SNORD114-29, SNORD114-30, SNORD114-31, SNORD114-7, SNORD11B, SNORD14, SNORD38D, SNORD65B, SNORD9, SNRK, SNRNP27, SNRPD1,
SNRPE, SNRPEP8, SNRPF, SNRPGP18, SNRPGP20, SNRPN, SNX10, SNX16, SNX2, SNX24, SNX27, SNX5, SNX6, SOD1P2, SON, SORBS2, SORT1, SOX2-OT, SOX30, SOX6, SP140, SP140L, SPAG1, SPAG9, SPANXN3,
SPATA17-AS1, SPATA22, SPATA4, SPATA46, SPATA7, SPEF2, SPG21, SPIN2B, SPIN3, SPINK13, SPINK5, SPINK9, SPMIP2, SPTA1, SPTBN1, SPTSSB, SPX, SRBD1, SREK1, SRFBP1, SRGAP1, SRGAP2, SRP54, SRRM1, SRSF2P1,
SRSF3, SRSF5, SRSF7, SS18, SS18L1, SSBL6P, SSBP2, SSR3, ST13P9, ST18, ST3GAL6, ST6GAL1, ST8SIA1, STAG1, STAMBPL1, STAT4, STIM1, STK38L, STK39, STMN2, STON2, STRADB, STRC, STT3A, STT3B,
STUM, STX11, STX17, STX8, STXBP5-AS1, STYK1, SUCLA2P2, SUCLG1, SULF1, SULT1D1P, SUMO2P12, SUPT20H, SUSD1, SUSD4, SVEP1, SVIP, SYCP1, SYCP2, SYCP3, SYNE1, SYNRG, SYPL1, SYT1, SYT10, SYT4,
SYTL4, SZRD1, TAAR5, TAAR9, TAB2-AS1, TAB3, TACC1, TAF1A-AS1, TAF2, TAF6, TAFA2, TANC2, TAP2, TAPT1, TARID, TARS1, TARS2, TARS3, TAS2R2, TAS2R42, TASOR, TAX1BP1, TBC1D1, TBC1D2, TBC1D31,
TBC1D3H, TBC1D4, TBC1D5, TBC1D8B, TBCA, TBCCD1, TBCD, TBL1XR1, TBX15, TCEAL9, TCERG1, TCF24, TCF4, TCHH, TDO2, TDRD9, TEC, TEFM, TEKT1, Telomerase-vert, TENM2, TENM4-AS1, TENT2, TERC, TERF1,
TESK2, TEX14, TEX15, TEX47, TEX55, TEX56P, TEX9, TFAP2A, TFAP4, TFDP2, TFEC, TFGP1, TFIP11, TGFBR1, THADA, THEM5, THOC2, THUMPD2, THYN1, TIA1, TIAL1, TIAM2, TICAM2, TIFA, TIMM50,
TJP2, TK2, TLK2, TLR5, TM2D2, TM7SF3, TM9SF1, TM9SF4, TMCO4, TMED7-TICAM2, TMEM100, TMEM106A, TMEM109-DT, TMEM116, TMEM168, TMEM178A, TMEM218, TMEM225B, TMEM232, TMEM233, TMEM248P1, TMEM258, TMEM260, TMEM30CP, TMEM38B,
TMEM38BP1, TMEM39A, TMEM39B, TMEM40, TMEM45A, TMEM59, TMEM68, TMEM79, TMEM87A, TMOD1, TMPRSS11A, TMPRSS11B, TMX3, TMX4, TNFRSF9, TNFSF8, TNIK, TNIP1, TNNI3K, TNPO1, TNRC6C, TNS1, TOGARAM1, TOGARAM2, TOMM20,
TOMM40L, TOMM70, TOP6BL, TOR1A, TOX4P1, TPD52L1, TPH2, TPK1, TPP2, TPR, TPRN, TPST1, TPST2, TPT1P5, TPTE2P7, TPTEP1, TRAF3, TRAFD1, TRAJ16, TRAJ37, TRAJ56, TRAJ57, TRAM2, TRAM2-AS1, TRAPPC10,
TRAPPC12, TRAPPC13, TRAPPC2, TRAPPC8, TRAPPC9, TRAV25, TRBV10-3, TRBV15, TRBV6-3, TRDJ4, TRDMT1, TRDN-AS1, TRGJP1, TRHDE, TRIM2, TRIM22, TRIM23, TRIM3, TRIM37, TRIM4, TRIM52, TRIM60, TRIM9, TRIML2, TRIP12,
TRMT2B, TRMT9B, TRPA1, TRPC4, TRPC6P5, TRPM7, TRPM8, TSACC, TSC22D3, TSG101, TSHB, TSHZ2, TSLIG3B, TSNAX-DT, TSPAN12, TSPAN19, TSR1, TSTD2, TTC1, TTC12, TTC17, TTC23, TTC3, TTC39B, TTC7B,
TTC8, TTLL3, TTLL7, TUBAP6, TUBAP7, TUBB8P2, TUBE1, TUT4, TVP23A, TVP23B, TVP23C, TVP23C-CDRT4, TWF1, TXN, TXNDC15, TYR, TYRO3, TYW3, U2SURP, UBA3, UBA5, UBA6, UBAC2, UBALD1, UBAP2,
UBE2D3, UBE2E3, UBE2J1, UBE2V1, UBE2V1P12, UBE2V2, UBE3A, UBE3C, UBE4B, UBL5P1, UBLCP1, UBN2, UBP1, UBR1, UBR3, UBR5, UBTF, UBXN4, UCHL3, UGT2A3, UHRF2, UIMC1, UMPS, UNC13C, UNC5D,
UNC79, UNC93A, UQCRC2, USF3, USH2A, USP15, USP17L24, USP2, USP21, USP24, USP3, USP33, USP34, USP34-DT, USP45, USP47, USP53, USP54, USP9X, UTP20, UTRN, UXS1, VAMP1, VASH2, VBP1,
VDAC1P13, VEPH1, VIRMA, VLDLR-AS1, VN1R1, VN1R108P, VN1R18P, VN1R32P, VN1R53P, VN1R90P, VN1R96P, VNN3P, VPS13A, VPS13B, VPS13C, VPS29, VPS41, VPS45, VPS8, VSTM2A, VWA2, VXN, WAC, WARS1, WASF1,
WASHC3, WASHC4, WASL, WASL-DT, WDFY3, WDPCP, WDR11-DT, WDR43, WDR47, WDR49, WDR7, WEE1, WFDC10A, WIPF1, WNK1, WNT16, WTAP, WWC2, WWOX, XCL2, XIAP, XKR3, XPO7, XPOT, XRCC6P2,
XRN1, YAF2, YBEY, YBX3, YIPF4, YTHDC2, YWHAB, Y_RNA, Z82217.1, Z93241.1, Z99289.2, Z99916.3, ZAR1L, ZBTB20, ZBTB20-AS5, ZBTB34, ZBTB38, ZC3H12C, ZC3H15, ZC3H7B, ZCCHC8, ZDHHC17, ZDHHC2, ZDHHC20, ZEB2,
ZFAT, ZFHX4, ZFP42, ZFP62, ZFPM2, ZFR, ZFYVE16, ZFYVE26, ZIM2, ZMPSTE24, ZMYM3, ZMYM4-AS1, ZNF107, ZNF175, ZNF19, ZNF20, ZNF207, ZNF217, ZNF219, ZNF25-DT, ZNF251, ZNF280D, ZNF285DP, ZNF30, ZNF331,
ZNF335, ZNF337, ZNF33B, ZNF365, ZNF383, ZNF385D, ZNF429, ZNF474, ZNF474-AS1, ZNF475, ZNF48, ZNF518A, ZNF554, ZNF568, ZNF573, ZNF597, ZNF608, ZNF610, ZNF614, ZNF630, ZNF638, ZNF639, ZNF652, ZNF66, ZNF677,
ZNF704, ZNF705A, ZNF706, ZNF718, ZNF737, ZNF746, ZNF770, ZNF789, ZNF841, ZNG1E, ZSCAN20, ZSWIM8

Factor: SATB1 (SATB homeobox 1)
